Organism: Homo sapiens
Source: miEAA, NPInter mature

microRNAs (4):
hsa-miR-10a-3p, hsa-miR-10b-3p, hsa-miR-1271-3p, hsa-miR-346

microRNA set: LRCH4
